Organism: Caenorhabditis elegans
Source: WormEnrichr library RNAi Phenotypes WormBase 2018
Set type: genes associated with a phenotype

Genes (10):
daf-16, elo-1, fat-1, fat-2, fat-3, fat-4, fat-5, fat-6, fat-7, gsy-1

Gene set: anoxia hypersensitive WBPhenotype:0001380
